Organism: Mus musculus
Source: Enrichr library ENCODE TF ChIP-seq 2015
Set type: target genes near binding peaks of a transcription factor in ChIP experiments
Resource: http://genome.ucsc.edu/ENCODE/downloads.html

Genes (1999):
0610040B10Rik, 1110019D14Rik, 1700028I16Rik, 1810010H24Rik, 1810012K16Rik, 1810021B22Rik, 1810030O07Rik, 2210016L21Rik, 2310030G06Rik, 2310057M21Rik, 2510002D24Rik, 2510039O18Rik, 2610005L07Rik, 2610035D17Rik, 2610318N02Rik, 2610524H06Rik, 2810408M09RIK, 2900060B14Rik, 2900097C17RIK, 3110040N11Rik, 4833412C05Rik, 4930429F24Rik, 4930453N24Rik, 4930471M09Rik, 4930503L19Rik,
4933405D12Rik, 4933421O10Rik, 5031439G07Rik, 5730507C01Rik, 5730522E02Rik, 6230400D17Rik, 6430571L13Rik, 6820431F20Rik, 9130008F23Rik, 9230114K14Rik, 9230116N13Rik, 9330175M20Rik, 9930014A18Rik, A330076H08Rik, A630072M18Rik, A930005H10Rik, A930015D03Rik, AA388235, Aars1, Abca1, Abcb6, Abcb7, Abhd13, Abraxas1, Abt1,
Acot1, Acsf2, Acsf3, Actb, Actn2, Actr1b, Actr3b, Actr5, Acvrl1, Adam10, Adam22, Adamts2, Adamtsl4, Adap2, Adgrv1, Adh5, Adm, Adora2b, Adprs, Adrb2, Afap1l1, Afg3l2, Aga, Agbl3, Agpat2,
Agrn, Ahcyl1, Ahr, AI314180, AI317395, AI464131, Aif1l, Aifm1, Airim, Ak3, Akap17b, Akap8, Akr1b1, Akr1e1, Alad, Aldh1l1, Aldh3b1, Aldh6a1, Alkal1, Alkbh3, Alkbh7, Ambra1, Amotl2, Anapc4, Angptl1,
Ankfy1, Ankib1, Ankrd1, Ankrd10, Ankrd12, Ankrd37, Ankrd54, Ankrd6, Anks1b, Ano3, Antxr2, Anxa1, Ap1s1, Ap1s2, Ap3d1, Ap3s2, Ap5s1, Apbb1ip, Apc, Apcdd1, Apln, Aplp2, Apool, App, Arcn1,
Arfgef2, Por, Arhgap11a, Arhgap10, Arhgap42, Arhgef17, Arid5b, Arl1, Arl2bp, Arpc3, Arrdc3, Ascc2, Asns, Asrgl1, Atad3a, Atat1, Atf6, Atf7ip, Atg101, Atg12, Atg2b, Atg4b, Atox1, Atp1a1, Atp1b1,
Atp1b2, Atp1b3, Atp23, Atp5mc3, Atp5me, Atp5mj, Atp6v1e1, Atp6v1h, Atp8b1, AU041133, Aurka, Avl9, Avpi1, Azin1, B3glct, B3gnt9, B4galt2, Bag2, Bahcc1, Bambi, Baz1a, Bbs1, Bbs12, Bbs7, Bbx,
BC016423, BC017158, BC026585, BC029722, BC031181, BC051226, Bcar1, Bcl11a, Bcl2l13, Bcl3, Bcs1l, Bdkrb2, Bet1, Bltp3a, Bms1, Bmyc, Bola1, Bola3, Bpgm, Brd1, Brf2, Brix1, Brme1, Brms1, Brpf1,
Brpf3, Bst2, Bub3, C1d, C1qtnf2, C78339, Ca11, Ca5b, Cables2, Cabyr, Cachd1, Cacna1b, Cacna1h, Cacnb2, Cacnb3, Cad, Cadm1, Calcrl, Calhm2, Calhm5, Calm1, Calml4, Camk1, Camta2, Capn7,
Capns1, Caprin2, Capza1, Capza2, Carf, Carhsp1, Carns1, Caskin2, Casp3, Casp8, Cast, Castor2, Cav2, Cavin3, Cbr4, Cbx4, Cbx5, Ccdc124, Ccdc126, Ccdc3, Ccdc66, Ccdc86, Ccdc89, Ccnd3, Ccne1,
Ccnh, Ccz1, Cd164, Cd24a, Cd55, Cda, Cdc25a, Cdc25c, Cdc42ep5, Cdc6, Cdca7l, Cdh3, Cdh4, Cdh6, Cdk1, Cdk10, Cdk16, Cdo1, Cds2, Cdyl2, Cenpf, Cenpt, Cenpw, Cep152, Cep70,
Cep85l, Cep97, Cerkl, Cers2, Cers6, Cfap298, Cfdp1, Cggbp1, Ch25h, Chaserr, Chchd3, Chd2, Chd6, Chic2, Chm, Chn1, Chn2, Chst10, Chst7, Chsy1, Churc1, Cideb, Cirbp, Cisd1, Cited2,
Clasrp, Cldn34c1, Clic4, Clip1, Clk4, Clp1, Cluh, Cmc2, Cmklr1, Cmtm4, Cnbd2, Cndp2, Cnn3, Cnnm4, Cnot9, Cnr1, Cnst, Coa3, Coa8, Cog3, Cog6, Cog7, Col1a1, Col4a5, Col5a3,
Col6a3, Commd10, Commd2, Commd3, Commd9, Comtd1, Copb1, Copg1, Cops3, Cops5, Copz1, Coq2, Coq5, Coq9, Coro1b, Coro1c, Cox16, Cox18, Cox19, Cox7a2l, Cox7c, Coxfa4, Cpe, Cplane2, Crbn,
Creb3l2, Creb3l4, Creg1, Crk, Crlf1, Crnkl1, Crot, Crtc3, Cryl1, Cryz, Cs, Csdc2, Cse1l, Csf2ra, Csnk1e, Csnk2a2, Cspg4, Csrnp2, Cst3, Cstf2, Cstpp1, Ctcf, Cth, Cthrc1, Ctnnd1,
Ctrl, Ctsk, Ctsl, Ctsw, Cttn, Cxxc5, Cyb5a, Cyb5r2, Ahrr, Cyp1b1, Cyp4f13, D030056L22Rik, D130017N08Rik, D430020J02Rik, Dact1, Dagla, Daglb, Dars2, Dcaf1, Dcbld2, Dcps, Dctn3, Dcun1d5, Ddb1, Ddi2,
Ddit4, Ddx23, Ddx27, Ddx3x, Ddx3y, Ddx46, Ddx47, Ddx49, Ddx5, Ddx54, Ddx56, Degs1, Dennd11, Dennd2a, Denr, Depdc5, Depdc7, Deptor, Dera, Dexi, Dffa, Dgat2, Dgkq, Dgkz, Dglucy,
Dhdh, Dhx33, Dhx36, Dhx37, Dhx38, Diaph1, Dio3, Dis3l2, Dkk3, Dmac1, Dmap1, Dmrt2, Dmxl2, Dnaaf5, Dnah1, Dnaja2, Dnajb6, Dnajb9, Dnajc16, Dnajc19, Dnajc2, Dnajc25, Dnajc28, Dnttip1, Dok3,
Dpf1, Dph2, Dpp8, Dpy19l1, Dpyd, Drg2, Dus1l, Dusp1, Dusp14, Dusp9, Dvl2, Dym, Dync2li1, Dysf, E130102H24Rik, Ebag9, Echdc3, Ecm1, Edc3, Edc4, Ednra, Eeig1, Eeig2, Efcab7, Efnb1,
Egr1, Eid2, Eif2b1, Eif2s3x, Eif2s3y, Eif3c, Eif3g, Eif3h, Eif4h, Elapor2, Elf1, Eln, Eloa, Elovl3, Emc3, Emc6, Emc9, Emid1, Eml3, Emx2, En1, Enc1, Endog, Enkd1, Eno2,
Enpp5, Entrep3, Ep400, Epb41l3, Epb41l4aos, Epha4, Ephb3, Ephx1, Eprs1, Eral1, Ercc2, Ercc3, Erg28, Ern1, Errfi1, Esrra, Esyt1, Etaa1, Etfb, Ets1, Etv5, Exoc3, Exoc4, Exosc2, Exosc3,
F2r, F8a, Faap24, Fabp5, Fadd, Fads2, Fahd1, Fam117b, Fam120c, Fam131a, Fam174c, Fam193a, Fam229b, Fam3a, Fam3c, Farp1, Farsb, Fastkd2, Fastkd5, Fbl, Fbrsl1, Fbxl3, Fbxl7, Fbxo28, Fbxo31,
Fbxo42, Fcf1, Fdx1, Fdx2, Fez2, Fgf7, Fig4, Fitm2, Fjx1, Fkbp14, Fkbp4, Fkbpl, Fktn, Flt1, Flvcr1, Fn1, Fnbp1l, Fndc4, Fos, Fosb, Foxd1, Foxred1, Fra10ac1, Frmd6, Frmd8,
Frs2, Fsd1, Fut4, Fxr2, Fyn, Fzd2, Fzd3, Fzd5, Fzr1, G3bp1, G6B, Gab1, Gabre, Gadd45a, Gadd45b, Gadd45gip1, Galnt18, Ganab, Gapdh, Garem1, Garem2, Gas5, Gata6, Gatad1, Gba1,
Gbf1, Gbp7, Gca, Gcfc2, Gch1, Gclc, Gcn1, Gcsh, Gdap2, Gde1, Gdf15, Gfus, Ggct, Gins3, Gins4, Gjb2, Gk5, Gldn, Glg1, Glod4, Glrx3, Gls, Gltp, Gm10190, Gm10778,
Gm12191, Gm12669, Gm14325, Gm14326, Gm15408, Gm16386, Gm16894, Gm16907, Gm19710, Gm3604, Gm3716, Gm4285, Gm4890, Gm5069, Gm527, Gm5464, Gm6634, Gm6644, Gm9054, Gm9895, Gmip, Gnai2, Gnpda2, Gosr1, Got2,
Gpatch8, Gpbar1, Gpc2, Gphr, Gpr146, Gpr155, Gprasp3, Gpx8, Grb14, Greb1l, Grem1, Grem2, Grina, Grk2, Grpel1, Grwd1, Gsc, Gsdmd, Gstm2, Gstp1, Gtf2b, Gtf2f2, Gtf2h4, Gtf3c1, Gtf3c6,
Gtpbp4, Gusb, H2-D1, H2-L, H2-T10, H2-T22, H2-T23, H2ac13, H2ac18, H2ac6, H2ax, H2az1, H2bc11, H2bc12, H2bc14, H2bc15, H2bc18, H2bc8, H2bc9, H3c1, H3c11, H3c13, H3c2, H3c3, H3c4,
H3c6, H3c8, H3f3b, H4c1, H4c11, H4c12, H4c2, H4c3, H4c4, H4c6, H6pd, Hadh, Harbi1, Has2, Haspin, Haus2, Haus6, Hbs1l, Hdac11, Hdac8, Hddc3, Hdhd5, Heatr3, Heatr6, Heca,
Hectd3, Helz, Hemk2, Herpud1, Hes1, Hhex, Hibadh, Hic2, Hif1an, Hikeshi, Hint2, Hirip3, Hk2, Hmbox1, Hmbs, Hmces, Hmcn1, Hmgxb4, Hnrnpa0, Hnrnph2, Hnrnph3, Cpd, Hoxa11, Hoxd3os1, Hs6st1,
Hsbp1, Hsd11b2, Hsd17b12, Hsd17b8, Hsdl1, Hsp90ab1, Hsp90b1, Hspa12b, Hspa1a, Hus1, Hyls1, Ice2, Icosl, Id1, Id2, Idh3a, Ids, Ier3, Ier5, Ier5l, Iffo1, Ifit1bl2, Ifit2, Ifitm10, Ifrd1,
Ift70b, Igf2bp1, Igfbp5, Igfbp7, Igsf3, Igsf9b, Ikbkb, Ikzf2, Il1rl2, Il4ra, Il6ra, Ilf2, Ing4, Inhba, Inip, Inpp1, Inpp5a, Inpp5b, Insig1, Rif1, Insl6, Ints6, Ip6k2, Ipo11, Ipo8, Iqcc,
Iqgap3, Ireb2, Irf2bp1, Irf3, Irf7, Irs3, Irx1, Isg15, Itga11, Itga8, Itm2b, Itpr1, Itsn1, Ivd, Jpt1, Kansl2, Kbtbd6, Kcna3, Kcne4, Kcnk5, Kcnn3, Kcnq1ot1, Kcp, Kctd3, Kctd7,
Kdelr1, Kdm1a, Kdm2a, Kdm3a, Kdm5d, Kdr, Khdrbs1, Khdrbs3, Khk, Kidins220, Kif1b, Mpp1, Kif5b, Kif5c, Kin, Kiz, Klc3, Klf10, Klf16, Klf4, Klf9, Klhl11, Klhl12, Klhl13, Klhl29, Klhl8,
Kpna1, Kpna6, Lactb2, Lama1, Lancl3, Lasp1, Lats1, Ldaf1, Ldhd, Leng8, Leprot, Letm1, Letm2, Lgr4, Lhfpl2, Lhx8, Limk1, Lims2, Lin52, Tbx1, Llgl2, Lman2l, Lmod1, Lmtk3, Lonp1,
Lonrf3, Lpin1, Lratd1, Lrif1, Lrig1, Lrig2, Lrp4, Lrp5, Lrpap1, Lrrc15, Lrrc20, Lrrc41, Lrrc59, Lrrc8c, Lrrk1, Lrrtm3, Lsg1, Lsm14b, Ltbp4, Ltv1, Lurap1l, Ly75, Lynx1, Lypla1, Lypla2,
Lyrm2, Lyrm9, Lzts3, M6pr, Mab21l2, Mad1l1, Madd, Mafb, Magoh, Magohb, Malat1, Maml3, Man1b1, Man2c1, Manbal, Manf, Mansc1, Map2k4, Map3k1, Map3k2, Map3k7cl, Map3k8, Map4k2, Map7d3, Mapk1,
Mapk1ip1l, Mapk8, Mapre3, MARC2, Marchf2, Marchf5, Marchf7, Mcat, Mcm3, Mcm3ap, Mcrip2, Mcts1, Mcu, Mdga1, Mdh2, Mdm4, Mecp2, Med13, Med15, Med17, Med20, Med25, Med27, Med4, Medag,
Mef2d, Meg3, Megf9, Meis1, Meox1, Metap1, Mettl15, Mettl21a, Mettl22, Mettl27, Mettl28, Mettl4, Mettl5, Mettl6, Mfap1a, Mfap1b, Mfap5, Mff, Mfsd1, Mfsd2a, Mgp, Mib1, Micu1, Mid1, Mideas,
Midn, Miga1, Minpp1, Mir100hg, Mir484, Mir5122, Mir5133, Mir707, Mirlet7i, Mkrn3, Mlec, Mlh3, Mlkl, Mlph, Mlx, Mmab, Mmadhc, Mmgt1, Mmp11, Mmp17, Mmp28, Mnat1, Mob2, Mogat2, Mospd1,
Mov10, Mpc1, Mphosph10, Mphosph6, Mpp2, Mrgprf, Mrpl10, Mrpl14, Mrpl21, Mrpl24, Mrpl3, Mrpl32, Mrpl35, Mrpl36, Mrpl44, Mrpl49, Mrpl58, Mrps10, Mrps12, Mrps17, Mrps22, Mrps24, Mrps30, Mrps5, Mrps6,
Mrtfb, Mms19, Msh2, Msx1, Msx2, Mtcl1, Mterf4, Mtfp1, Mtif3, Mtln, Mtmr9, Mtr, Mtrex, Mtss2, Mturn, Mtx3, Mx2, Mxd3, Mxi1, Mybl2, Mycbp, Mycbp2, Myh9, Myl12b, Myl6,
Myl9, Mylip, Myo7a, Mzt2, Nap1l3, Nap1l4, Napa, Nat10, Nav1, Naxe, Nbea, Nbeal2, Nceh1, Ncoa5, Ndfip1, Ndnf, Ndor1, Drg1, Ndrg1, Ndufa8, Ndufa9, Ndufab1, Ndufaf1, Ndufb10, Ndufb6, Ndufb8,
Nedd8, Nek1, Nes, Nfatc1, Nfatc2ip, Nfib, Ngf, Nherf2, Nhlrc1, Nhsl1, Nhsl2, Nhsl3, Nin, Ninj1, Nipsnap1, Nkapl, Nle1, Nlk, Nmd3, Nme4, Nmnat1, Nmrk1, Nmt2, Noazfp, Nob1,
Nod1, Nol3, Arc, Nop10, Nop58, Notch3, Npb, Nphp1, Npl, Nploc4, Npm3, Nppc, Nprl3, Nptxr, Nqo1, Nr1d1, Nr1h2, Tec, Sf1, Nrip1, Nrtn, Nsfl1c, Nsmaf, Nt5c, Ntaq1, Ntmt1,
Ntn4, Nudt12, Nudt3, Nudt6, Nup205, Nup35, Nup58, Nup98, Nupr1, Nvl, Ociad2, Ogdhl, Ogn, Ogt, Olfml1, Oma1, Ophn1, Oplah, Opn3, Id3, Orc5, Osgin1, Osr2, Otud3, Ovca2,
Oxa1l, Oxld1, Oxr1, P2ry1, P2ry2, Pabpc1, Pabpc4l, Pacrgl, Paf1, Paip2, Pak2, Pak3, Pam16, Paqr3, Paqr7, Paqr8, Parail, Pard3, Pard3b, Parp1, Parp14, Parp2, Pawr, Pax1, Pbdc1,
Pbk, Pcdh11x, Pcdh17, Pcdh18, Pcdh19, Pcdh9, Pcdhga3, Pcf11, Pcmtd2, Pcsk5, Pdcd2, Pdcd5, Pde3b, Pde6d, Pde7a, Pde7b, Pdgfa, Pdgfd, Pdha1, Pdk4, Pdlim7, Pdzd11, Pear1, Pebp1, Peg3,
Peli1, Pelp1, Per1, Pex11a, Pex14, Pfdn1, Pfdn2, Pfdn5, Pfdn6, Pfkp, Pggt1b, Pgrmc1, Phc3, Phf7, Phf8, Phldb1, Phlpp1, Phospho2, Phrf1, Pias1, Pias4, Pierce1, Pigbos1, Pigh, Pigo,
Pin1, Pip5k1a, Pitpnc1, Pitx2, Pkd2l2, Pkdcc, Pkdrej, Plaur, Plcb3, Plcl1, Plcl2, Plekha1, Plekha3, Plekhf2, Plekhn1, Plekho2, Plk3, Pmaip1, Pmepa1, Pnpla3, Pnpt1, Poglut1, Poldip2, Pole3, Polg2,
Polr1f, Polr2d, Polr2e, Polr2f, Polr2g, Polr2i, Polr3c, Polr3f, Polr3h, Polrmt, Pomk, Pon3, Ppdpf, Ppic, Ppie, Ppif, Ppm1h, Ppme1, Ppp1ca, Ppp1r13b, Ppp1r14a, Ppp1r2, Ppp1r37, Ppp1r3c, Ppp1r3d,
Ppp1r7, Ppp2cb, Ppp2r5b, Ppp4r2, Ppp4r3a, Ppp6r1, Pprc1, Prcc, Prdm1, Prdx1, Prdx6, Prelid1, Prelid2, Prep, Prickle1, Prim1, Prkab1, Prkca, Prkcsh, Prkra, Prmt7, Prokr1, Prorp, Prox1, Prpf18,
Prps2, Prr14l, Prrc2a, Prrc2b, Prrg3, Prrx1, Prrx2, Prxl2a, Prxl2b, Psip1, Pskh1, Psma5, Psma7, Psmb1, Psmb4, Psmc5, Psmd12, Psmd4, Psmd6, Psme1, Psme3, Psmg1, Psmg3, Pspc1, Ptgis,
Ptgr1, Ptgs2, Ptms, Lars1, Ptprm, Ptprn, Ptrh1, Ptrh2, Pts, Pwwp3b, Pxylp1, Pycr1, Pygb, Qpctl, R3hdm1, Rab10, Rab10os, Rab11fip1, Rab15, Rab26os, Rab29, Rab30, Rab32, Rab39b, Rab3gap2,
Rab3ip, Rab43, Rabep1, Rabif, Rabl6, Rac1, Rad51ap2, Rad9b, Ralgapa1, Ralgapa2, Rap1a, Rap2c, Rasa2, Rasd1, Rasl11b, Rassf3, Rbak, Rbfa, Rbm12b2, Rbm15b, Rbm17, Rbm4, Rbm5, Rbms2, Rbmxl1,
Rce1, Rdh11, Rer1, Rest, Retsat, Rev3l, Rexo1, Rfc5, Rflna, Rfxap, Rgs19, Rgs2, Rhbdl3, Rhob, Rhof, Rin2, Rint1, Riok3, Ripk2, Rmnd5b, Rmp24, Rnaseh2a, Rnasel, Rnd1, Rnd3,
Rnf10, Rnf121, Rnf122, Rnf141, Zfp36, Rnf144a, Rnf144b, Rnf149, Rnf168, Rnf169, Rnf181, Rnf187, Rnf216, Rogdi, Rorb, Rp2, Rpe, Rpl11, Rpl14, Rpl18a, Rpl22, Rpl22l1, Rpl32, Rpl5, Rpl7l1, Rpp21,
Rps10, Rps15a, Rps17, Rps18, Rps19bp1, Rps20, Rps26, Rps27, Rps27rt, Rps4l, Rps6ka5, Rps9, Rpsa, Rpusd3, Rrp12, Rrp36, Rspo2, Rsrp1, Rsu1, Rtl6, Rtl8a, Rtl8c, Saal1, Sack1d, Sae1,
Samd10, Samd12, Samd14, Samtor, Sap18, Sap18b, Sap30bp, Sash1, Sbds, Sbk1, Scamp1, Scamp5, Scara3, Scfd1, Sclt1, Scn1b, Sco2, Scrib, Scyl2, Sdc4, Sdhaf3, Sdhc, Sec13, Sec14l2, Sec16b,
Sec22b, Sec31b, Sec61a2, Selenbp1, Selenoo, Sem1, Sema4g, Sema6a, Sema7a, Senp2, Senp5, Sephs2, Sepsecs, Serpina3h, Serpinb1a, Serpine1, Sertad1, Sertad3, Sesn2, Sestd1, Setd4, Setdb1, Sf3a3, Sfrp1, Sfxn5,
Sgcb, Sgta, Sh2b3, Sh3bp1, Sh3bp5, Sh3pxd2a, Shcbp1l, Shd, Shisa4, Shisa5, Shpk, Shq1, Siah2, Sik1, Sim2, Simc1, Sin3a, Sir2l1, Sirt1, Sirt7, Six2, Slbp, Slc12a2, Slc15a4, Slc16a1,
Slc16a10, Slc16a4, Slc17a5, Slc17a9, Dda1, Slc1a1, Slc1a4, Slc22a23, Slc25a12, Slc25a3, Slc25a4, Slc25a42, Slc25a46, Slc27a3, Slc27a4, Slc29a3, Slc2a10, Slc2a8, Slc30a4, Slc30a5, Slc33a2, Slc35b1, Nat2, Slc38a2, Sat2, Slc38a4,
Slc38a7, Slc41a2, Slc49a3, Slc5a3, Slc6a15, Slc7a4, Slc7a5, Slc7a7, Slc9a1, Slco3a1, Slfn2, Slitrk6, Smad4, Smarcad1, Smg8, Smpd2, Smpdl3b, Sms, Smug1, Smyd2, Smyd3, Snai1, Snai2, Snap47, Snapc3,
Snapc5, Snapin, Sned1, Snhg1, Snhg12, Snhg15, Snhg17, Snhg5, Snhg6, Snhg7, Snhg8, Snip1, Snora17, Snord15b, Snrnp200, Snrnp27, Snrpb, Snrpb2, Snrpd2, Snrpf, Snw1, Snx2, Snx4, Snx6, Sobp,
Socs5, Sod1, Sord, Sos1, Sowahc, Sox11, Sox4, Sox5, Spc24, Spcs2, Specc1, Spns2, Spon2, Spr, Spred2, Spry1, Spryd4, Spsb1, Spsb2, Sptlc1, Sptlc2, Sqstm1, Srek1ip1, Srgap3, Srpk1,
Srpk2, Srprb, Srpx, Srpx2, Srrd, Srrm2, Srsf2, Srsf3, Srsf5, Srsf7, Ssh3, Sspn, Ssr2, Ssr3, Ssrp1, St3gal6, St6galnac3, St7l, Stard4, Stard5, Stat2, Stc2, Steap1, Stk24, Stk39,
Stn1, Stoml2, Strip2, Strn3, Stt3b, Stx11, Stx1a, Stx7, Stx8, Stxbp2, STXBP3A, Stxbp6, Styxl2, Sub1, Sugp2, Sumo1, Supt5, Supt6, Surf2, Surf6, Sv2a, Syn1, Syne1, Synj1, Synm,
Synpo2, Taco1, Tada2a, Taf11, Taf2, Taf3, Taf4b, Taf6, Taf8, Taok1, Tarbp1, Tbc1d20, Tbc1d22b, Tbca, Tbcb, Tbcel, Tbl2, Tbl3, Tbrg1, Tbx18, Tbx4, Tcaf2, Tcam1, Tcf25, Tcim,
Tcp1, Tcta, Tctn3, Tefm, Tent5c, Terc, Terf1, Tex10, Tex2, Tex30, Tfb1m, Tfpt, Tgds, Tgfb2, Tgfbi, Tgoln2, Thap11, Thoc1, Thoc2, Thoc3, Thoc5, Thoc7, Tiam2, Tifa, Timm44,
Timm50, Tiparp, Tipin, Tk2, Tlcd1, Tma16, Tma7, Tmbim4, Tmc7, Tmed4, Tmed8, Tmem106b, Tmem11, Tmem116, Tmem119, Tmem125, Tmem127, Tmem129, Tmem132a, Tmem140, Tmem143, Tmem150a, Tmem161a, Tmem177, Tmem201,
Tmem203, Tmem214, Tmem245, Tmem37, Tmem41b, Tmem44, Tmem64, Tmem67, Tmx2, Tnfaip6, Tnfrsf12a, Tnfrsf1a, Tnfrsf1b, Tnfrsf22, Tnfrsf23, Tnfsf11, Tnks, Tns3, Tob1, Tomm22, Tomm34, Top2a, Top2b, Tor1b, Tpcn1,
Tpcn2, Tpd52l2, Tpm1, Tpp1, Traf5, Tram1, Trap1, Trappc11, Trappc2b, Trappc2l, Trappc6a, Trappc6b, Trib1, Trib2, Trim21, Trim47, Trio, Trmt10b, Trmt10c, Trmt1l, Trmt2b, Trmt44, Trp53bp1, Trp53cor1, Trp53inp2,
Trub2, Tsfm, Tsn, Tspan14, Tspan15, Tspan18, Tspan2, Ttc1, Ttc5, Tuba1a, Tuba4a, Tuba8, Tubb2a, Tubb2b, Tubb3, Tubb6, Tubgcp3, Tufm, Twf1, Twist1, Twist2, Uap1l1, Uba6, Ubac1, Ubap2l,
Ubb, Ube2a, Ube2g1, Ube2h, Ube2l3, Ube2v2, Ube3c, Uba52, Ubiad1, Ubr2, Ubr5, Uck1, Uckl1os, Uhmk1, Ulk2, Umps, Unc119, Unc45a, Unc5b, Uqcc2, Uqcrfs1, Urb1, Urgcp, Urod, Usp10,
Usp15, Usp27x, Usp30, Ust, Utp15, Utp6, Uty, Vac14, Vapb, Vat1, Vax2, Vcpip1, Vdr, Vegfa, Vezt, Vgf, Vill, Vps13a, Vps25, Vps37d, Vps39, Vps45, Vps4a, Vps51, Vps72,
Vta1, Wasf2, Wbp2, Wdfy3, Wdr26, Wdr44, Wdr45, Wdr54, Wdr7, Wdr70, Wdr74, Wdr91, Wnk1, Wnt16, Xab2, Xpa, Xpnpep3, Xpo1, Xpo6, Xrcc2, Xrcc3, Xrn2, Ybx3, Zbed5-ps, Zbtb43,
Zc3h11a, Zc3h14, Zc3h15, Zc3hc1, Zc4h2, Zcchc14, Zdbf2, Zdhhc20, Zdhhc21, Zdhhc6, Zdhhc7, Zeb2os, Zfand1, Zfp1008, Zfp106, Zfp108, Zfp113, Zfp12, Zfp146, Zfp169, Zfp182, Zfp248, Pex1, Zfp266, Zfp286,
Zfp292, Zfp322a, Zfp324, Zfp329, Zfp334, Zfp367, Zfp369, Zfp36l2, Zfp385a, Zfp414, Zfp418, Zfp422, Zfp426, Zfp429, Zfp449, Zfp451, Zfp454, Zfp507, Zfp575, Zfp599, Zfp658, Zfp661, Zfp664, Zfp691, Zfp697,
Zfp704, Zfp707, Zfp747l1, Zfp763, Zfp764, Zfp770, Zfp78, Zfp786, Zfp799, Zfp810, Zfp862-ps, Zfp866, Zfp873, Zfp874b, Zfp935, Zfp938, Zfp945, Zfp948, Zfp953, Zfp964, Zfp971, Zfp974, Zfp984, Zfp994, Zfpl1,
Zfpm1, Zfr2, Zfyve1, Zfyve16, Zim1, Zkscan16, Zkscan4, Zkscan5, Zkscan6, Zmat1, Zmat2, Znhit3, Znrd2, Zscan26, Zswim6, Zup1, Zwint, Zyg11b

Gene list: POLR2A embryonic fibroblast mm9
